methyl-branched fatty acid metabolic process
Sus scrofa, Gene Ontology annotations

The chemical reactions and pathways involving methyl-branched fatty acids, aliphatic monocarboxylic acids with methyl branches on the main chain.

Identifier: GO:0097089
Synonyms: methyl-branched fatty acid metabolism
Parent terms: is a fatty acid metabolic process
Child terms with annotated genes: phytanic acid metabolic process (1)
Aspect: biological process
Evidence codes: IEA electronic annotation

Genes annotated directly (1):
- PHYH (phytanoyl-CoA 2-hydroxylase): involved in, IEA

Further genes annotated to more specific terms (1):
- ABCD3 (ATP binding cassette subfamily D member 3)
